isolated microphthalmia 6
Drosophila melanogaster, Alliance of Genome Resources disease annotations

An isolated microphthalmia characterized by autosomal recessive inheritance reduction in eye size that is restricted to the posterior segment of the eye, extreme hyperopia, and short axial length that has material basis in homozygous or compound heterozygous mutation in the PRSS56 gene on chromosome 2q37.

Identifier: DOID:0060835
Synonyms: MCOP6; posterior nonsyndromic microphthalmia; PRSS56-RELATED CONDITION
Parent terms: is a autosomal recessive disease; is a isolated microphthalmia
Evidence codes: IEA electronic annotation

Associated genes (1):
- CG33459 (uncharacterized protein): implicated via orthology, IEA based on Prss56 (Mmu)
